# Pseudoaphakia

Organism: Homo sapiens
Source: DisGeNET, all sources
Class: Disease or Syndrome

Score 0.3 or more (24):
- CRYGS (crystallin gamma S)
- ALDH3A1 (aldehyde dehydrogenase 3 family member A1)
- AKR1B1 (aldo-keto reductase family 1 member B)
- ATM (ATM serine/threonine kinase)
- ATP2B1 (ATPase plasma membrane Ca2+ transporting 1)
- COL2A1 (collagen type II alpha 1 chain)
- CRYAA (crystallin alpha A)
- CRYAB (crystallin alpha B)
- CRYBB1 (crystallin beta B1)
- CRYGC (crystallin gamma C)
- CRYGD (crystallin gamma D)
- ERCC6 (ERCC excision repair 6, chromatin remodeling factor)
- GALK1 (galactokinase 1)
- GJA8 (gap junction protein alpha 8)
- LIM2 (lens intrinsic membrane protein 2)
- MIP (major intrinsic protein of lens fiber)
- PAX6 (paired box 6)
- PITX3 (paired like homeodomain 3)
- VIM (vimentin)
- SLC4A4 (solute carrier family 4 member 4)
- SLC33A1 (solute carrier family 33 member 1)
- TDRD7 (tudor domain containing 7)
- NDRG2 (NDRG family member 2)
- MIR221 (microRNA 221)

Score below 0.1, mostly text-mined (4):
- ERCC2 (ERCC excision repair 2, TFIIH core complex helicase subunit)
- GJA3 (gap junction protein alpha 3)
- XRCC1 (X-ray repair cross complementing 1)
- XRCC6P5 (X-ray repair cross complementing 6 pseudogene 5)

UMLS: C0524524
